Organism: Homo sapiens
Source: Alliance of Genome Resources disease annotations
Evidence codes: IAGP association of genotype and phenotype; IEA electronic annotation

Associated genes (1):
- HPS3 (HPS3 biogenesis of lysosomal organelles complex 2 subunit 1): implicated, IAGP PMID:11590544; IAGP | implicated via orthology, IEA based on Hps3 (Mmu)

Disease: Hermansky-Pudlak syndrome 3
A Hermasky-Pudlak syndrome that has material basis in homozygous or compound heterozygous mutation in the HPS3 gene on chromosome 3q24.
Identifier: DOID:0060541
Synonyms: HPS3; HPS3-RELATED DISORDERS
Parent terms: is a Hermansky-Pudlak syndrome
